Organism: Homo sapiens
Source: Alliance of Genome Resources disease annotations
Evidence codes: IAGP association of genotype and phenotype; IEA electronic annotation

Associated genes (1):
- GLIS2 (GLIS family zinc finger 2): implicated via orthology, IEA based on Glis2 (Mmu) | implicated, IAGP

Disease: nephronophthisis 7
A nephronophthisis that has material basis in homozygous mutation in the GLIS2 gene on chromosome 16p13.
Identifier: DOID:0111116
Synonyms: NPHP7
Parent terms: is a nephronophthisis
